Organism: Caenorhabditis elegans
Source: Alliance of Genome Resources disease annotations
Evidence codes: IEA electronic annotation

Associated genes (1):
- rps-17 (Small ribosomal subunit protein eS17): implicated via orthology, IEA based on RPS17 (Hsa)

Disease: Diamond-Blackfan anemia 4
A Diamond-Blackfan anemia that has material basis in heterozygous mutation in the RPS17 gene on chromosome 15q25.2.
Identifier: DOID:0111890
Synonyms: DBA4; RPS17-related Diamond-Blackfan anemia
Parent terms: is a autosomal dominant disease; is a Diamond-Blackfan anemia
